# positive regulation by host of viral transcription (GO:0043923)

Organism: Rattus norvegicus
Source: miEAA, GO Annotations indirect mature

microRNAs (4):
rno-miR-34a-5p, rno-miR-7a-5p, rno-miR-7b, rno-miR-93-5p
